# absent cochlear nerve compound action potential

Organism: Mus musculus
Source: Mouse Genome Informatics, Mammalian Phenotype annotations of single-gene genotypes

absence of the combined potentials resulting from activation of the auditory division of the eighth cranial nerve

Genes whose perturbation gives this phenotype (7):
- Espn (espin): Espn<je>/Espn<je> PMID:6871029
- hb (head bobber): hb/hb
- Mir96 (microRNA 96): Mir96<Dmdo>/Mir96<Dmdo> PMID:19363478
- Myo6 (myosin VI): Myo6<sv>/Myo6<sv> PMID:7493015
- Slc17a8 (solute carrier family 17 (sodium-dependent inorganic phosphate cotransporter), member 8): Slc17a8<tm1Selm>/Slc17a8<tm1Selm> PMID:18674745
- Sox2 (SRY (sex determining region Y)-box 2): Sox2<lcc>/Sox2<ysb> PMID:12036291; Sox2<lcc>/Sox2<lcc> PMID:12036291
- Whrn (whirlin): Whrn<wi>/Whrn<wi> PMID:27117407

Identifier: MP:0004416
Parent terms: is a abnormal cochlear nerve compound action potential
